vesicle fusion with vacuole
Saccharomyces cerevisiae S288C, Gene Ontology annotations

The joining of the lipid bilayer membrane around a vesicle with the lipid bilayer membrane around the vacuole.

Identifier: GO:0051469
Parent terms: is a vesicle fusion; is a vacuole fusion
Aspect: biological process
Evidence codes: IGI genetic interaction

Genes annotated directly (2):
- VAM3 (SNAP receptor VAM3): involved in, IGI with VPS33 PMID:9245783
- VPS33 (tethering complex ATP-binding subunit VPS33): involved in, IGI with VAM3 PMID:9245783
